Set: decreased kidney cell proliferation
Species: Mus musculus (genes given as human orthologs)
Database: Harmonizome dataset MPO Gene-Phenotype Associations
Description: decrease in the expansion rate of any kidney cell population by cell division (Mammalian Phenotype Ontology, MP_0011441)
Link: http://www.informatics.jax.org/searches/Phat.cgi?id=MP:0011441
Set type: phenotype
Association: gene-phenotype associations from phenotyping studies of knockout mice
Measurement: association by various assays depending on phenotype

Genes (9):
FAT4, PDGFRB, MMP14, GAS6, NOS3, PKHD1, FGFRL1, POU3F3, NOTCH2
